Fibrosarcoma
Homo sapiens, Enrichr library Jensen DISEASES

Set type: genes associated with a disease
Resource: http://diseases.jensenlab.org/

Genes (10):
- MYOG (myogenin)
- BLTP1 (bridge-like lipid transfer protein family member 1)
- MAFB (MAF bZIP transcription factor B)
- CAMKMT (calmodulin-lysine N-methyltransferase)
- STAG1 (STAG1 cohesin complex component)
- MAFF (MAF bZIP transcription factor F)
- CREB3L1 (cAMP responsive element binding protein 3 like 1)
- CREB3L2 (cAMP responsive element binding protein 3 like 2)
- U4
- ARFIP1 (ARF interacting protein 1)
